GO term: cis-regulatory region sequence-specific DNA binding
Species: Candidozyma auris
Database: Gene Ontology annotations
Description: Binding to a specific upstream regulatory DNA sequence (transcription factor recognition sequence or binding site, located in cis relative to the transcription start site (i.e., on the same strand of DNA) of a gene transcribed by some RNA polymerase. Cis-regulatory sites are often referred to as a sequence motifs, enhancers, or silencers.
Identifier: GO:0000987
Parent terms: is a transcription cis-regulatory region binding
Child terms with annotated genes: RNA polymerase II cis-regulatory region sequence-specific DNA binding (3); RNA polymerase III cis-regulatory region sequence-specific DNA binding (3)
Aspect: molecular function
Evidence codes: IEA electronic annotation

Genes annotated directly (1):
- B9J08_003278: enables, IEA

Further genes annotated to more specific terms (6):
B9J08_002912 B9J08_004661 B9J08_001354 B9J08_005119 B9J08_000762 B9J08_001300
